Organism: Mus musculus
Source: MSigDB 2026.2.Mm, GO biological process

Members (50):
- Naf1 (nuclear assembly factor 1 ribonucleoprotein)
- Terf2 (telomeric repeat binding factor 2)
- Dcp2 (decapping mRNA 2)
- Pot1a (protection of telomeres 1A)
- Hnrnpa2b1 (heterogeneous nuclear ribonucleoprotein A2/B1)
- Cct6a (chaperonin containing TCP1 subunit 6A)
- Ctnnb1 (catenin beta 1)
- Tinf2 (Terf1 (TRF1)-interacting nuclear factor 2)
- Terc (telomerase RNA component)
- Cct2 (chaperonin containing TCP1 subunit 2)
- Cct5 (chaperonin containing TCP1 subunit 5)
- Ctc1 (CTS telomere maintenance complex component 1)
- Pinx1 (PIN2/TERF1 interacting, telomerase inhibitor 1)
- Slx4 (SLX4 structure-specific endonuclease subunit)
- Exosc10 (exosome component 10)
- Terf1 (telomeric repeat binding factor 1)
- Stn1 (STN1, CST complex subunit)
- Ercc4 (excision repair cross-complementing rodent repair deficiency, complementation group 4)
- Parn (poly(A)-specific ribonuclease (deadenylation nuclease))
- Gch1 (GTP cyclohydrolase 1)
- Atr (ataxia telangiectasia and Rad3 related)
- Rtel1 (regulator of telomere elongation helicase 1)
- Dhx36 (DEAH-box helicase 36)
- Pot1b (protection of telomeres 1B)
- Cct8 (chaperonin containing TCP1 subunit 8)
- Pml (promyelocytic leukemia)
- Ten1 (TEN1 telomerase capping complex subunit)
- Pif1 (PIF1 5'-to-3' DNA helicase)
- Parp1 (poly (ADP-ribose) polymerase family, member 1)
- Tnks2 (tankyrase, TRF1-interacting ankyrin-related ADP-ribose polymerase 2)
- Cct7 (chaperonin containing TCP1 subunit 7)
- Tnks (tankyrase, TRF1-interacting ankyrin-related ADP-ribose polymerase)
- Hnrnpa1 (heterogeneous nuclear ribonucleoprotein A1)
- Wrap53 (WD repeat containing, antisense to Trp53)
- Mcrs1 (microspherule protein 1)
- Wnt3a (WNT family member 3A)
- Gnl3l (guanine nucleotide binding protein nucleolar 3 like)
- Tent4b (terminal nucleotidyltransferase 4B)
- Nat10 (N-acetyltransferase 10)
- Hnrnpd (heterogeneous nuclear ribonucleoprotein D)
- Ptges3 (prostaglandin E synthase 3)
- Hnrnpu (heterogeneous nuclear ribonucleoprotein U)
- Cct4 (chaperonin containing TCP1 subunit 4)
- Acd (adrenocortical dysplasia)
- Trp53 (transformation related protein 53)
- Cct3 (chaperonin containing TCP1 subunit 3)
- Fbxo4 (F-box protein 4)
- Dkc1 (dyskeratosis congenita 1, dyskerin)
- Atm (ataxia telangiectasia mutated)
- Tcp1 (t-complex protein 1)

Gene set: GOBP_REGULATION_OF_TELOMERE_MAINTENANCE_VIA_TELOMERE_LENGTHENING
regulation of telomere maintenance via telomere lengthening
Exact source: GO:1904356
